New Variant Creutzfeldt-Jakob Disease
Homo sapiens, Harmonizome dataset DisGeNET Gene-Disease Associations

Link: https://www.disgenet.org/browser/0/1/0/C0376329
Set type: disease
Association: gene-disease associations curated from genetic association studies
Measurement: genetic association by data aggregation from genome-wide association and other genetic association studies

Genes (20):
ABCB6 AHSP ALDH1A1 ATF6 C4BPA CARD14 COX8A CPED1 CTSD H4C4 HLA-DQB1 KLRC2 KRT73 PRDX2 PRNP SPRN SRD5A3 STMN2 TBP TUBB2A
